Organism: Homo sapiens
Source: Probes & Drugs

Targets (5):
- CHRM1 (cholinergic receptor muscarinic 1): biochemical pActivity 8.3
- REP: biochemical pActivity 4.67
- CYP2D6 (cytochrome P450 family 2 subfamily D member 6 (gene/pseudogene)): biochemical pActivity 5.7
- LEF: biochemical pActivity 4.8
- TSHR (thyroid stimulating hormone receptor): biochemical pActivity 4.7

Compound: BENZTROPINE
